Gene list: EW-18
Species: Homo sapiens
Database: Harmonizome dataset COSMIC Cell Line Gene CNV Profiles
Set type: cell line
Association: gene-cell line associations by copy number variation of gene across cell lines
Measurement: copy number variation by microarray

Low copy number (1):
- BTNL3 (butyrophilin like 3)
